Organism: Homo sapiens
Source: Enrichr library PFOCR Pathways 2023
Set type: genes read from a pathway figure of a published paper
Resource: https://pfocr.wikipathways.org/

Genes (51):
- ACO1 (aconitase 1)
- AKT1 (AKT serine/threonine kinase 1)
- AKT2 (AKT serine/threonine kinase 2)
- AKT3 (AKT serine/threonine kinase 3)
- ALDOA (aldolase, fructose-bisphosphate A)
- CS (citrate synthase)
- DLST (dihydrolipoamide S-succinyltransferase)
- EIF4E (eukaryotic translation initiation factor 4E)
- ENO1 (enolase 1)
- ENO1B
- FH (fumarate hydratase)
- FLNB (filamin B)
- G6PD (glucose-6-phosphate dehydrogenase)
- G6PDX
- GAPDH (glyceraldehyde-3-phosphate dehydrogenase)
- GAPDH-PS15
- GPI (glucose-6-phosphate isomerase)
- HK1 (hexokinase 1)
- IDH1 (isocitrate dehydrogenase (NADP(+)) 1)
- IRS1 (insulin receptor substrate 1)
- LDHA (lactate dehydrogenase A)
- MDH1 (malate dehydrogenase 1)
- MTOR (mechanistic target of rapamycin kinase)
- MYC (MYC proto-oncogene, bHLH transcription factor)
- OGDH (oxoglutarate dehydrogenase)
- PDHA1 (pyruvate dehydrogenase E1 subunit alpha 1)
- PDK1 (pyruvate dehydrogenase kinase 1)
- PFKM (phosphofructokinase, muscle)
- PGD (phosphogluconate dehydrogenase)
- PGK1 (phosphoglycerate kinase 1)
- PGLS (6-phosphogluconolactonase)
- PIGQ (phosphatidylinositol glycan anchor biosynthesis class Q)
- PKM (pyruvate kinase M1/2)
- PRKAA1 (protein kinase AMP-activated catalytic subunit alpha 1)
- PRKAA2 (protein kinase AMP-activated catalytic subunit alpha 2)
- PRKAB1 (protein kinase AMP-activated non-catalytic subunit beta 1)
- PRKAB2 (protein kinase AMP-activated non-catalytic subunit beta 2)
- PRKAG1 (protein kinase AMP-activated non-catalytic subunit gamma 1)
- PRKAG2 (protein kinase AMP-activated non-catalytic subunit gamma 2)
- PRKAG3 (protein kinase AMP-activated non-catalytic subunit gamma 3)
- RHEB (Ras homolog, mTORC1 binding)
- RPIA (ribose 5-phosphate isomerase A)
- RPS6KB1 (ribosomal protein S6 kinase B1)
- SDHA (succinate dehydrogenase complex flavoprotein subunit A)
- SLC2A1 (solute carrier family 2 member 1)
- SUCLG2 (succinate-CoA ligase GDP-forming subunit beta)
- TALDO1 (transaldolase 1)
- TKT (transketolase)
- TPI1 (triosephosphate isomerase 1)
- TSC1 (TSC complex subunit 1)
- TSC2 (TSC complex subunit 2)

Gene set: PMC5501892 F4
Study: PMC5501892
